Disease: anxiety disorder
Species: Homo sapiens
Database: Rat Genome Database disease ontology annotations
Description: A cognitive disorder that involves an excessive, irrational dread of everyday situations.
Identifier: DOID:2030
Synonyms: anxiety; anxiety disorders; anxiety neuroses; anxiety state; neurotic anxiety state
Parent terms: is a cognitive disorder
Child terms with annotated genes: separation anxiety disorder (2); obsessive-compulsive disorder (13); neurocirculatory asthenia (15); generalized anxiety disorder (4); post-traumatic stress disorder (22); phobic disorder (6); panic disorder (17); acute stress disorder (25)
Evidence codes: EXP inferred from experiment; IAGP association of genotype and phenotype; IEP expression pattern; ISO sequence orthology; ISS sequence or structural similarity

Genes annotated directly (399):
- ABCA4: IAGP from ClinVar PMID:10413692; IAGP from ClinVar PMID:10958763; IAGP from ClinVar PMID:11017087
- ABCB4: IAGP from ClinVar PMID:17726488
- ABCC6 (ATP binding cassette subfamily C member 6): IAGP from ClinVar PMID:10811882; IAGP from ClinVar PMID:11536079
- ACADS: IAGP from ClinVar PMID:25741868
- ACE2 (angiotensin converting enzyme 2): EXP from CTD PMID:26767952
- ADAMTS2: IAGP from ClinVar PMID:28492532
- ADCY5: IAGP from ClinVar PMID:11310626
- ADORA2A: EXP from CTD PMID:12825092
- ADRA2A: ISO PMID:21669254
- AEBP1: IAGP from ClinVar PMID:28492532
- AGL: IAGP from ClinVar PMID:12442284
- AGRN: IAGP from ClinVar PMID:25741868
- AHI1: IAGP from ClinVar PMID:25741868
- AIRE: IAGP from ClinVar PMID:25741868
- ALK: IAGP from ClinVar PMID:28492532
- ALMS1: IAGP from ClinVar PMID:25741868
- ALPL: IAGP from ClinVar PMID:10679946
- ANK2: IAGP from ClinVar; IAGP from ClinVar PMID:23861362
- ANKRD11: IAGP from ClinVar PMID:25741868
- ANKRD26 (ankyrin repeat domain 26): IAGP from ClinVar PMID:28492532
- ANKZF1 (ankyrin repeat and zinc finger peptidyl tRNA hydrolase 1): IAGP from ClinVar PMID:28492532
- APC: IAGP from ClinVar; IAGP from ClinVar PMID:10713886; IAGP from ClinVar PMID:25741868
- APOE: EXP from CTD PMID:32057829
- APP: EXP from CTD PMID:19664757
- ARC: ameliorates, ISO PMID:18322102; ISO PMID:21182574; ISO PMID:24103311; 1 more
- ARHGEF9 (Cdc42 guanine nucleotide exchange factor 9): IAGP from ClinVar PMID:28492532
- ARSL: IAGP from ClinVar PMID:17576681
- ATM: IAGP from ClinVar PMID:15054841; IAGP from ClinVar PMID:17344846; IAGP from ClinVar PMID:25741868
- ATP2A1: IAGP from ClinVar PMID:28492532
- ATP7B: IAGP from ClinVar PMID:18373411
- AVP: ISO PMID:31386210
- AVPR1B: treatment, ISO PMID:21956463; ISO PMID:24654684
- B4GALT7: IAGP from ClinVar PMID:28492532
- BARD1: IAGP from ClinVar PMID:25741868
- BCHE: IAGP from ClinVar PMID:10446378
- BDNF (brain derived neurotrophic factor): ameliorates, ISO PMID:18322102; ISO PMID:24103311; ISO PMID:25814047 | treatment, ISO PMID:25283985
- BICD2: IAGP from ClinVar PMID:28492532
- BLM: IAGP from ClinVar PMID:25741868
- BRAF: IAGP from ClinVar PMID:16439621; IAGP from ClinVar PMID:17551924; IAGP from ClinVar PMID:17704260; 1 more
- BRAT1: IAGP from ClinVar PMID:26467025
- BRCA1: IAGP from ClinVar; IAGP from ClinVar PMID:28492532
- BRCA2: IAGP from ClinVar PMID:10882858; IAGP from ClinVar PMID:12655567; IAGP from ClinVar PMID:25741868
- BRIP1: IAGP from ClinVar PMID:16280053
- CACNA1A: IAGP from ClinVar; IAGP from ClinVar PMID:28492532
- CACNA1C: EXP from CTD PMID:28696432
- CACNA1G: IAGP from ClinVar PMID:25741868
- CACNA1H: IAGP from ClinVar PMID:15048902; IAGP from ClinVar PMID:25741868
- CAPN3: IAGP from ClinVar PMID:14981715
- CARTPT: EXP from CTD PMID:12600694
- CCDC78: IAGP from ClinVar PMID:28492532
- CCDC88C: IAGP from ClinVar PMID:18414213; IAGP from ClinVar PMID:25062847
- CCR2: ISO PMID:24907405
- CD8A (CD8 subunit alpha): IAGP from ClinVar PMID:28492532
- CDH1: IAGP from ClinVar PMID:20921021
- CDH23: IAGP from ClinVar PMID:28492532
- CDK13: IAGP from ClinVar PMID:25741868
- CEBPA: IAGP from ClinVar PMID:14726504; IAGP from ClinVar PMID:19731081
- CFTR: IAGP from ClinVar PMID:11186891; IAGP from ClinVar PMID:12007216; IAGP from ClinVar PMID:12955726; 2 more
- CHAMP1 (chromosome alignment maintaining phosphoprotein 1): IAGP from ClinVar PMID:23020937
- CHD2: IAGP from ClinVar; IAGP from ClinVar PMID:25384982
- CHD5: IAGP from ClinVar PMID:25741868
- CHD8 (chromodomain helicase DNA binding protein 8): EXP from CTD PMID:35365720; IAGP from ClinVar
- CHEK2: IAGP from ClinVar PMID:10617473
- CHIT1: IAGP from ClinVar PMID:25741868
- CHRNA5: EXP from CTD PMID:19220484
- CHRNB2: EXP from CTD PMID:23419392
- CLCN1: IAGP from ClinVar PMID:10737121; IAGP from ClinVar PMID:26467025
- CLCN3: IAGP from ClinVar PMID:25741868
- CNOT1: IAGP from ClinVar PMID:25741868
- CNR1: EXP from CTD PMID:15081793
- COASY: IAGP from ClinVar PMID:25741868
- COL11A1: IAGP from ClinVar PMID:28492532
- COL12A1: IAGP from ClinVar PMID:25741868; IAGP from ClinVar PMID:28492532
- COL1A1 (collagen type I alpha 1 chain): IAGP from ClinVar PMID:11113887; IAGP from ClinVar PMID:16786509
- COL1A2: IAGP from ClinVar PMID:12362985
- COL2A1: IAGP from ClinVar PMID:17078022; IAGP from ClinVar PMID:25741868
- COL3A1: IAGP from ClinVar; IAGP from ClinVar PMID:17576681; IAGP from ClinVar PMID:25741868
- COL4A1: IAGP from ClinVar PMID:17078022
- COL5A1: IAGP from ClinVar; IAGP from ClinVar PMID:25741868; IAGP from ClinVar PMID:28492532
- COL9A1: IAGP from ClinVar PMID:28492532
- COL9A3: IAGP from ClinVar PMID:25741868
- CORO1A: IAGP from ClinVar PMID:28492532
- CP: IAGP from ClinVar PMID:16629161
- CPS1: IAGP from ClinVar PMID:21120950
- CPT2: IAGP from ClinVar PMID:10090476
- CR1: IAGP from ClinVar PMID:25741868
- CR2: IAGP from ClinVar PMID:28492532
- CRAT (carnitine O-acetyltransferase): IAGP from ClinVar PMID:28492532
- CREB1: treatment, ISO PMID:18322102; ISO PMID:32014377
- CRH: EXP from CTD PMID:11440811
- CRHBP: IAGP PMID:18974851 | susceptibility, IAGP PMID:27845775
- CRHR1: EXP from CTD PMID:22231481
- CRHR2 (corticotropin releasing hormone receptor 2): EXP from CTD PMID:10742108
- CRP: EXP from CTD PMID:20194079; IEP PMID:18603621
- CSGALNACT1: IAGP from ClinVar PMID:28492532
- CSNK2A1: IAGP from ClinVar PMID:27048600
- CTNND2: susceptibility, IAGP PMID:24256404
- CYC1: IAGP from ClinVar PMID:28492532
- CYP21A2 (cytochrome P450 family 21 subfamily A member 2): IAGP from ClinVar PMID:12213891
- CYP3A4: ISO PMID:17376576
- DCTN1: IAGP from ClinVar PMID:28492532
- DDX3X: IAGP from ClinVar; IAGP from ClinVar PMID:25741868
- DEAF1 (DEAF1 transcription factor): IAGP from ClinVar PMID:28492532
- DEF6: IAGP from ClinVar PMID:28492532
- DICER1: IAGP from ClinVar PMID:25741868
- DISC1: EXP from CTD PMID:29643356
- DIXDC1 (DIX domain containing 1): EXP from CTD PMID:27752079
- DMD: IAGP from ClinVar PMID:25741868; IAGP from ClinVar PMID:28492532
- DNAJB6: IAGP from ClinVar PMID:25741868; IAGP from ClinVar PMID:28492532
- DNMT1: EXP from CTD PMID:23791455; IAGP from ClinVar PMID:28492532
- DNMT3A: IAGP from ClinVar PMID:28492532
- DNMT3B: ISO PMID:23529784
- DOCK7: IAGP from ClinVar PMID:17576681
- DPF2: IAGP from ClinVar PMID:25741868
- DRD2: EXP from CTD PMID:18305461; IAGP PMID:9513185
- DRP2: IAGP from ClinVar PMID:25741868
- DSCAML1: IAGP from ClinVar PMID:28492532
- DSP: IAGP from ClinVar PMID:25741868
- DUOX2: IAGP from ClinVar PMID:25741868
- DYRK1A (dual specificity tyrosine phosphorylation regulated kinase 1A): IAGP from ClinVar PMID:25741868
- DYSF: IAGP from ClinVar PMID:17698709
- EFEMP1: IAGP from ClinVar PMID:25741868
- ELK1: ameliorates, ISO PMID:18322102
- ELN: IAGP from ClinVar PMID:10942104
- EOMES: EXP from CTD PMID:26415720
- EP300: IAGP from ClinVar PMID:25741868; IAGP from ClinVar PMID:28492532
- ERBIN: IAGP from ClinVar PMID:28492532
- ESR2: treatment, ISO PMID:24015243; ISO PMID:24631553
- ETFDH: IAGP from ClinVar PMID:16510302
- FASLG: IAGP from ClinVar PMID:28492532
- FAT1: IAGP from ClinVar PMID:28492532
- FBN1: IAGP from ClinVar PMID:10486319; IAGP from ClinVar PMID:24033266; IAGP from ClinVar PMID:25741868; 1 more
- FBN2: IAGP from ClinVar PMID:17576681; IAGP from ClinVar PMID:24033266; IAGP from ClinVar PMID:28492532
- FHL1: IAGP from ClinVar PMID:25246303
- FIG4: IAGP from ClinVar PMID:28492532
- FLNA: IAGP from ClinVar PMID:25741868
- FLVCR1: IAGP from ClinVar PMID:21070897; IAGP from ClinVar PMID:28492532
- FMR1: EXP from CTD PMID:28616095
- FNTB: IAGP PMID:35642741
- FOS (Fos proto-oncogene, AP-1 transcription factor subunit): EXP from CTD PMID:16488545
- GAA: IAGP from ClinVar PMID:11071489; IAGP from ClinVar PMID:18414213; IAGP from ClinVar PMID:22081099
- GABRA1: IAGP from ClinVar PMID:28492532
- GABRA2: EXP from CTD PMID:18313124
- GABRB2: IAGP from ClinVar PMID:25741868
- GAD1: ISO PMID:28986280 | susceptibility, IAGP PMID:22328461
- GCK (glucokinase): IAGP from ClinVar PMID:27269892
- GDNF: IAGP PMID:24324616
- GGCX: IAGP from ClinVar PMID:18800149
- GINS1: IAGP from ClinVar PMID:28492532
- GJB2: IAGP from ClinVar PMID:10376574
- GK: IAGP from ClinVar PMID:25741868
- GLO1: EXP from CTD PMID:22113448
- GNB1: EXP from CTD PMID:22113448
- GPHN: IAGP from ClinVar PMID:28492532
- GRM8: EXP from CTD PMID:17434465
- GUCY2D: IAGP from ClinVar PMID:10951519
- H1-4: IAGP from ClinVar PMID:23945933
- HBB: IAGP from ClinVar PMID:11830454
- HCN1: ISO PMID:22884333
- HCN4: IAGP from ClinVar PMID:25741868
- HDAC2: ISO PMID:23485013; ISO PMID:25814047
- HEXA: IAGP from ClinVar PMID:12108829
- HIVEP2: IAGP from ClinVar PMID:12527760
- HMBS: IAGP from ClinVar PMID:25741868
- HOMER1: ISO PMID:15691715
- HTR1A: IAGP PMID:21512427; ISO PMID:32007493; ISS from MouseDO
- HTR1B: ISO PMID:12040062
- HTR2C (5-hydroxytryptamine receptor 2C): ISO PMID:17074317
- HTR7: EXP from CTD PMID:21859099; ISO PMID:16828124
- IFNA2: EXP from CTD PMID:12297606
- IFT74: IAGP from ClinVar PMID:25741868; IAGP from ClinVar PMID:28492532
- IGHMBP2: IAGP from ClinVar PMID:28492532
- IL23R: IAGP from ClinVar PMID:28492532
- IRF2BP2: IAGP from ClinVar PMID:28492532
- ITGAM: IAGP from ClinVar PMID:25741868
- JMJD1C: IAGP from ClinVar PMID:28492532
- KAT6A: IAGP from ClinVar PMID:25741868
- KBTBD13: IAGP from ClinVar PMID:28492532
- KCNB1: IAGP from ClinVar PMID:25741868
- KCNH2: IAGP from ClinVar PMID:10973849
- KCNQ2: IAGP from ClinVar PMID:25741868
- KCNQ3: IAGP from ClinVar PMID:28492532
- KCNT1: IAGP from ClinVar PMID:25741868
- KCTD7: IAGP from ClinVar PMID:28492532
- KDM5C: IAGP from ClinVar PMID:19826449; IAGP from ClinVar PMID:25741868
- KLF7: IAGP from ClinVar PMID:17434132
- KLHL40: IAGP from ClinVar PMID:25741868
- KMT2A: IAGP from ClinVar PMID:25741868
- KMT2E: IAGP from ClinVar PMID:25741868
- KRAS: IAGP from ClinVar PMID:20147967; IAGP from ClinVar PMID:25741868
- L1CAM: ISO PMID:19746433
- LAMA1: IAGP from ClinVar PMID:25741868
- LRP6: IAGP from ClinVar PMID:28492532
- LRSAM1: IAGP from ClinVar PMID:25741868
- LTBP2: IAGP from ClinVar PMID:28492532
- LTBP4: IAGP from ClinVar; IAGP from ClinVar PMID:25741868
- LYN: IAGP from ClinVar PMID:28492532
- LZTS1: IAGP from ClinVar PMID:28492532
- MAGI2: EXP from CTD PMID:25653350
- MAN1B1: IAGP from ClinVar PMID:24566669
- MAN2B1: IAGP from ClinVar PMID:28492532
- MANEA: susceptibility, IAGP PMID:24473444
- MAP2K2: IAGP from ClinVar PMID:24033266
- MAPT: EXP from CTD PMID:29860433
- MARK2: IAGP from ClinVar PMID:25741868
- MARS1: IAGP from ClinVar PMID:24103465; IAGP from ClinVar PMID:28492532
- MAST3: IAGP from ClinVar PMID:25741868
- MAX: IAGP from ClinVar PMID:25741868
- MBD5: IAGP from ClinVar PMID:25741868
- MC4R: ISO PMID:28575455
- MCPH1: IAGP from ClinVar PMID:28492532
- MDK: EXP from CTD PMID:19217924
- MECP2 (methyl-CpG binding protein 2): EXP from CTD PMID:22231481
- MED12: IAGP from ClinVar PMID:25741868; IAGP from ClinVar PMID:28492532
- MED13: IAGP from ClinVar PMID:25741868
- MED25: IAGP from ClinVar PMID:25527630
- MFAP5: IAGP from ClinVar PMID:28492532
- MFN2: IAGP from ClinVar PMID:28492532
- MGME1: IAGP from ClinVar PMID:25058219
- MIF (macrophage migration inhibitory factor): EXP from CTD PMID:20177408
- MIR34A: EXP from CTD PMID:27424985
- MITF: IAGP from ClinVar PMID:25741868
- MLH1: IAGP from ClinVar PMID:25741868
- MME: IAGP from ClinVar PMID:25741868
- MOGS: IAGP from ClinVar PMID:25741868
- MPDZ: IAGP from ClinVar PMID:28492532
- MPO: IAGP from ClinVar PMID:15108282
- MPV17: IAGP from ClinVar PMID:23714749
- MPZ: IAGP from ClinVar PMID:12805115
- MRPL3: IAGP from ClinVar PMID:28492532
- MRPL44: IAGP from ClinVar PMID:28492532
- MRTFA (myocardin related transcription factor A): IAGP from ClinVar PMID:28492532
- MRTFB: IAGP from ClinVar PMID:25741868; IAGP from ClinVar PMID:37013900
- MSH2: IAGP from ClinVar PMID:25741868
- MSH3: IAGP from ClinVar PMID:25741868
- MSH6 (mutS homolog 6): IAGP from ClinVar PMID:17531815; IAGP from ClinVar PMID:23621914; IAGP from ClinVar PMID:25741868
- MSL3: IAGP from ClinVar PMID:25741868
- MT-ATP6: IAGP from ClinVar; IAGP from ClinVar PMID:25741868
- MT-CO1: IAGP from ClinVar PMID:15647368
- MT-RNR1: IAGP from ClinVar PMID:24033266; IAGP from ClinVar PMID:25741868
- MT-TA: IAGP from ClinVar PMID:16476954
- MT-TE: IAGP from ClinVar PMID:28027978
- MT-TH: IAGP from ClinVar PMID:31965079
- MT-TL1: IAGP from ClinVar PMID:10799437; IAGP from ClinVar PMID:12729737
- MT-TV (mitochondrially encoded tRNA valine): IAGP from ClinVar PMID:31965079
- MUTYH: IAGP from ClinVar PMID:11818965
- MVK: IAGP from ClinVar PMID:10369261
- MYH11: IAGP from ClinVar PMID:25741868
- MYH6: IAGP from ClinVar PMID:28492532
- MYH7: IAGP from ClinVar PMID:12820698
- MYLK: IAGP from ClinVar PMID:25741868
- MYO1E: IAGP from ClinVar PMID:28492532
- NADK2 (NAD kinase 2, mitochondrial): IAGP from ClinVar PMID:28492532
- NALCN: IAGP from ClinVar PMID:28492532
- NCOR1: ISO PMID:20051490
- NDUFAF7: IAGP from ClinVar PMID:25741868
- NEB: IAGP from ClinVar PMID:25741868
- NEDD4L: IAGP from ClinVar PMID:25741868
- NEFH: IAGP from ClinVar PMID:17576681
- NEXMIF: IAGP from ClinVar PMID:25741868; IAGP from ClinVar PMID:28492532
- NF1: IAGP from ClinVar PMID:10678181; IAGP from ClinVar PMID:25741868
- NIPBL: IAGP from ClinVar PMID:25741868
- NLGN4X: IAGP from ClinVar PMID:18093521
- NLRP3: IAGP from ClinVar PMID:11687797
- NOD2: IAGP from ClinVar PMID:11385576
- NONO: IAGP from ClinVar PMID:25741868
- NOTCH1: IAGP from ClinVar PMID:18593716; IAGP from ClinVar PMID:25741868; IAGP from ClinVar PMID:28492532
- NOTCH3: IAGP from ClinVar PMID:11102981; IAGP from ClinVar PMID:11559313; IAGP from ClinVar PMID:24086431; 1 more
- NPR2: IAGP from ClinVar PMID:28492532
- NPS: EXP from CTD PMID:19339610
- NPY (neuropeptide Y): EXP from CTD PMID:11440811 | susceptibility, IAGP PMID:22328461
- NPY1R (neuropeptide Y receptor Y1): EXP from CTD PMID:11440811 | treatment, ISO PMID:21803058
- NPY2R (neuropeptide Y receptor Y2): ISO PMID:21195134; ISO PMID:23639035
- NRXN1: IAGP from ClinVar PMID:25741868
- NTHL1: IAGP from ClinVar PMID:25741868
- NTRK1: IAGP from ClinVar PMID:25741868; IAGP from ClinVar PMID:28492532
- NTRK2: ameliorates, ISO PMID:18322102 | onset, ISO PMID:32895785
- OPRM1: treatment, ISO PMID:32014377
- OXT: EXP from CTD PMID:19228979
- OXTR: ISO PMID:27306084
- P3H1: IAGP from ClinVar PMID:25741868
- PACS1: IAGP from ClinVar PMID:28492532
- PAM: EXP from CTD PMID:19815072
- PDGFB: IAGP from ClinVar PMID:25741868
- PDGFRA: IAGP from ClinVar PMID:25741868
- PHIP: IAGP from ClinVar; IAGP from ClinVar PMID:16199547
- PIK3CD: IAGP from ClinVar PMID:25741868; IAGP from ClinVar PMID:28492532
- PIK3R2: IAGP from ClinVar PMID:28492532
- PITRM1: IAGP from ClinVar PMID:25741868
- PLCG2 (phospholipase C gamma 2): IAGP from ClinVar PMID:25741868
- PLEKHG5: IAGP from ClinVar PMID:28492532
- PLOD1: IAGP from ClinVar PMID:28492532
- PNKP (polynucleotide kinase 3'-phosphatase): IAGP from ClinVar; IAGP from ClinVar PMID:17576681
- PNPO: IAGP from ClinVar PMID:17216302
- PNPT1: IAGP from ClinVar PMID:24088041
- POGZ: IAGP from ClinVar PMID:25741868
- POLE: IAGP from ClinVar PMID:24033266; IAGP from ClinVar PMID:25741868; IAGP from ClinVar PMID:28492532
- POLG: IAGP from ClinVar PMID:11431686; IAGP from ClinVar PMID:15477547; IAGP from ClinVar PMID:25741868; 1 more
- POMC: ISO PMID:28575455
- POMT2: IAGP from ClinVar; IAGP from ClinVar PMID:28492532
- PPM1D: IAGP from ClinVar PMID:25741868
- PPP2R5C: IAGP from ClinVar PMID:25741868
- PRDM16: IAGP from ClinVar PMID:24033266; IAGP from ClinVar PMID:25741868
- PRPH2 (peripherin 2): IAGP from ClinVar PMID:11139241
- PSMG2: IAGP from ClinVar PMID:28492532
- PTCH1: IAGP from ClinVar PMID:25741868
- PTCH2 (patched 2): IAGP from ClinVar PMID:28492532
- PTEN: IAGP from ClinVar; IAGP from ClinVar PMID:10866302; IAGP from ClinVar PMID:25741868
- PTPN11: IAGP from ClinVar PMID:24033266
- PYCR1: IAGP from ClinVar PMID:25741868
- RAB11A (RAB11A, member RAS oncogene family): IAGP from ClinVar PMID:25741868
- RAI1: EXP from CTD PMID:18285828
- RAPSN: IAGP from ClinVar PMID:12651869
- RB1: IAGP from ClinVar PMID:25741868
- RECQL: IAGP from ClinVar PMID:25741868; IAGP from ClinVar PMID:28492532
- RELN: IAGP from ClinVar PMID:25741868
- RET: IAGP from ClinVar PMID:25741868
- RINT1: IAGP from ClinVar PMID:25741868
- RPGRIP1L: IAGP from ClinVar PMID:28492532
- RYR1: IAGP from ClinVar PMID:25741868
- RYR2: IAGP from ClinVar PMID:23861362
- SAMD9L: IAGP from ClinVar PMID:28492532
- SAT1: IAGP PMID:21152090
- SCN11A: IAGP from ClinVar PMID:16199547; IAGP from ClinVar PMID:25741868; IAGP from ClinVar PMID:28492532
- SCN2A (sodium voltage-gated channel alpha subunit 2): IAGP from ClinVar PMID:25741868
- SCN4A: IAGP from ClinVar PMID:1310898
- SCN5A: IAGP from ClinVar PMID:12106943; IAGP from ClinVar PMID:20129283; IAGP from ClinVar PMID:24631775
- SCN8A: IAGP from ClinVar; IAGP from ClinVar PMID:25741868
- SEPTIN9: IAGP from ClinVar PMID:16186812
- SERPINA1: EXP from CTD PMID:17659342; IAGP from ClinVar PMID:10194472
- SETD5: IAGP from ClinVar PMID:25741868
- SHANK1: EXP from CTD PMID:18272690
- SHANK3: IAGP from ClinVar; IAGP from ClinVar PMID:25741868
- SLC20A2: IAGP from ClinVar PMID:23334463; IAGP from ClinVar PMID:25741868
- SLC22A5: IAGP from ClinVar PMID:15714519; IAGP from ClinVar PMID:23430869
- SLC2A1: IAGP from ClinVar PMID:25741868
- SLC2A10: IAGP from ClinVar PMID:17935213
- SLC39A13 (solute carrier family 39 member 13): IAGP from ClinVar PMID:28492532
- SLC6A1: IAGP from ClinVar; IAGP from ClinVar PMID:22495306; IAGP from ClinVar PMID:25741868; 2 more
- SLC6A3: EXP from CTD PMID:19120712
- SLC6A4: EXP from CTD PMID:18686203; IAGP from OMIM; ISO PMID:18295409
- SLC6A8: IAGP from ClinVar PMID:16199547
- SLX4 (SLX4 structure-specific endonuclease subunit): IAGP from ClinVar PMID:21240277
- SMAD3: IAGP from ClinVar PMID:25741868
- SMPD4: IAGP from ClinVar PMID:25741868
- SMS: IAGP PMID:21152090
- SOS2: IAGP from ClinVar PMID:28492532
- SPATA7: IAGP from ClinVar PMID:25741868
- SPG7: IAGP from ClinVar PMID:21623769
- SPINK1: IAGP from ClinVar PMID:10691414
- SPOP (speckle type BTB/POZ protein): IAGP from ClinVar PMID:25741868
- SPTBN1: IAGP from ClinVar PMID:25741868
- STAT1: IAGP from ClinVar PMID:28492532
- STAT4: IAGP from ClinVar PMID:25741868
- STK11: IAGP from ClinVar PMID:24033266; IAGP from ClinVar PMID:25741868
- STT3B (STT3 oligosaccharyltransferase complex catalytic subunit B): IAGP from ClinVar PMID:25741868
- SUCLG2: IAGP from ClinVar PMID:28492532
- SYNE2: IAGP from ClinVar PMID:28492532
- SYNJ1: IAGP from ClinVar PMID:28492532
- TAFA2: EXP from CTD PMID:29339520
- TAPT1: IAGP from ClinVar PMID:28492532
- TBC1D24: IAGP from ClinVar PMID:24033266
- TBK1: IAGP from ClinVar PMID:25700176
- TBX1: IAGP from ClinVar PMID:28492532
- TCAP (titin-cap): IAGP from ClinVar PMID:16911908; IAGP from ClinVar PMID:23861362
- TERT: IAGP from ClinVar PMID:28492532
- TG: EXP from CTD PMID:30373627
- TGFBR1: IAGP from ClinVar PMID:25741868
- TGFBR2 (transforming growth factor beta receptor 2): IAGP from ClinVar PMID:21270064; IAGP from ClinVar PMID:25741868
- TLK2: IAGP from ClinVar PMID:25741868
- TLN1: IAGP from ClinVar PMID:25741868
- TMC1: IAGP from ClinVar PMID:24033266
- TMEM126B: IAGP from ClinVar PMID:25741868
- TMEM127: IAGP from ClinVar PMID:20154675
- TNF: EXP from CTD PMID:20194079
- TNFRSF1A: IAGP from ClinVar PMID:28492532
- TPH2: ameliorates, IAGP PMID:28342337 | severity, IAGP PMID:19361870 | treatment, ISO PMID:21182901
- TRAF3: IAGP from ClinVar PMID:28492532
- TRIO: IAGP from ClinVar; IAGP from ClinVar PMID:10652265
- TRPM3: IAGP from ClinVar PMID:25741868
- TRPV4: IAGP from ClinVar PMID:25741868
- TTBK1: IAGP from ClinVar PMID:25741868
- TUBB: IAGP from ClinVar PMID:25741868
- TUBB4A (tubulin beta 4A class IVa): IAGP from ClinVar PMID:22791712
- UCN: EXP from CTD PMID:16488545
- UNC80: IAGP from ClinVar PMID:28492532
- UNG: IAGP from ClinVar PMID:17029639
- USH2A: IAGP from ClinVar PMID:10729113; IAGP from ClinVar PMID:24944099
- VAV1: IAGP from ClinVar PMID:25741868
- VPS13B: IAGP from ClinVar PMID:28492532
- VRK1: IAGP from ClinVar PMID:18414213; IAGP from ClinVar PMID:19646678
- WAC: IAGP from ClinVar; IAGP from ClinVar PMID:25741868
- WDR45: IAGP from ClinVar PMID:23176820
- WRN: IAGP from ClinVar PMID:25741868
- WWOX: IAGP from ClinVar PMID:28492532
- YARS2: IAGP from ClinVar PMID:25741868
- ZBTB20: IAGP from ClinVar PMID:25741868
- ZNF469: IAGP from ClinVar; IAGP from ClinVar PMID:28492532
- ZNF521: IAGP from ClinVar PMID:25741868

Genes annotated directly: IAGP from ClinVar (52):
TCF20, NPRL3, COQ8B, PNPLA3, FOXP1, ANK3, AGO2, COG4, ZBTB18, LAS1L, MFN1, TANC2, MT-CYB, GABRA6, NRXN3, MYO3A, PRKG1, ATP2B1, LRPPRC, NFIA, OPHN1, AGK, CSNK2B, MAST1, WDR81,
SIRT5, TRIOBP, OXA1L, TRRAP, HECW2, HNRNPU, PUF60, SYNE4, WASF1, B4GALNT1, SEMA6B, BRPF1, DDHD1, BCL11A, STAG1, GFAP, AFF2, TCF4, DLG3, UNC13A, GALNT2, ASH1L, AP1S2, CTCF, MT-ND4,
SLC6A2, EEF2

Shown not to apply (1):
- GDNF : no association, IAGP PMID:24324616

Further genes annotated to more specific terms (46):
- ABCB1 (ATP binding cassette subfamily B member 1)
- ACHE (acetylcholinesterase (Yt blood group))
- ADORA1 (adenosine A1 receptor)
- ATAD3A (ATPase family AAA domain containing 3A)
- BAX (BCL2 associated X, apoptosis regulator)
- BCL2 (BCL2 apoptosis regulator)
- CASP12 (caspase 12 (gene/pseudogene))
- CASP9 (caspase 9)
- CASQ2 (calsequestrin 2)
- CAT (catalase)
- CCKBR (cholecystokinin B receptor)
- CNR2 (cannabinoid receptor 2)
- CNTNAP2 (contactin associated protein 2)
- COMT (catechol-O-methyltransferase)
- CYB561 (cytochrome b561)
- DBH (dopamine beta-hydroxylase)
- DRD4 (dopamine receptor D4)
- FKBP5 (FKBP prolyl isomerase 5)
- GNAS (GNAS complex locus)
- GNB3 (G protein subunit beta 3)
- GPER1 (G protein-coupled estrogen receptor 1)
- GRIN2A (glutamate ionotropic receptor NMDA type subunit 2A)
- HOXB8 (homeobox B8)
- HRAS (HRas proto-oncogene, GTPase)
- HSPA5 (heat shock protein family A (Hsp70) member 5)
- HTR1D (5-hydroxytryptamine receptor 1D)
- HTR2A (5-hydroxytryptamine receptor 2A)
- IL2 (interleukin 2)
- INS (insulin)
- MAOA (monoamine oxidase A)
- MBL2 (mannose binding lectin 2)
- MDM2 (MDM2 proto-oncogene)
- MT-ND2 (mitochondrially encoded NADH dehydrogenase 2)
- NGF (nerve growth factor)
- NPPB (natriuretic peptide B)
- NPSR1 (neuropeptide S receptor 1)
- NR3C1 (nuclear receptor subfamily 3 group C member 1)
- OPRD1 (opioid receptor delta 1)
- PDIA3 (protein disulfide isomerase family A member 3)
- PRL (prolactin)
- SIGMAR1 (sigma receptor chaperone 1)
- SLC25A42 (solute carrier family 25 member 42)
- SLITRK5 (SLIT and NTRK like family member 5)
- VCP (valosin containing protein)
- WFS1 (wolframin ER transmembrane glycoprotein)
- ZNF462 (zinc finger protein 462)
